Organism: Rattus norvegicus
Source: Rat Genome Database disease ontology annotations
Evidence codes: ISO sequence orthology

Genes annotated directly (1):
- Tnfrsf1b (TNF receptor superfamily member 1B): ISO PMID:19340514

Disease: Bronchial Spasm
Spasmodic contraction of the smooth muscle of the bronchi.
Identifier: DOID:9008569
Synonyms: bronchial spasms; bronchospasm; bronchospasms
Parent terms: is a bronchial disease
